Transcription factor: NPAS2 (neuronal PAS domain protein 2)
Species: Homo sapiens
Database: ChEA3 tissue library, skin
Content: genes co-expressed with the factor in samples of this tissue

Co-expressed genes (299):
DMRTA1, AL121578.5, RP11-381O7.3, FP325317.1, RP11-236F9.2, RP11-460N11.2, PHACTR2P1, SYTL5, BNIP3P4, H2AP, TUBB8P1, RP11-467M13.3, SLC26A2, RP11-574E24.3, AQP7P1, SOX5, RP11-697E23.1, ZNF355P, ALK, COL19A1, EYA4, ITGB3, RP11-601H16.1, AL121578.7, NBPF5P,
ITGA1, MYH13, RP11-42L13.3, RP13-146A14.1, OR10D3, RPP40P1, AC012512.1, AC000374.1, MYH4, PPFIBP1, AC073091.2, PES1P1, GRAMD1B, OR8G1, SRSF1P1, OR51B2, SUCLA2P2, AC098826.5, AQP7P2, OR8G2P, WI2-88277B6.1, SLC5A3, RP11-275A14.1, INPP5F, E2F6P3,
EIF3FP1, SH3TC2, CTD-2269E23.3, ATXN3L, OR51B3P, OR51I1, RP11-299H22.3, GOLGA2P11, RP11-335E8.1, MOSMO, GS1-600G8.4, PMPCAP1, PCSK1, RP11-454P7.1, RP11-419C19.1, CEMIP2, SALL4P1, RPL32P14, DUXAP9, MYH1, FOXR2, SERPINE2, PFKFB4, RP11-378I6.3, AQP7,
IGKV1OR-3, CTD-2269E23.2, ITGA10, RP13-492C18.2, OR8D1, OGT, WDR27, ACTBL2, PCDHA8, OR52D1, MZF1, RP11-378I6.2, ACP6, MTAP, UHRF2, CSPG4, OR8X1P, OR8B1P, OR8B2, OR8G3, OR51M1, AC104389.31, PCDHA7, TPTE, OR8B10P,
OR51B8P, OR8B4, AKAP8P1, SLC25A24P1, RP11-419C19.3, CTD-2134P3.2, OR51Q1, OR8B6P, OR8D2, MED15P1, OR51B6, LOXL4, AC009310.1, RP11-702C7.1, PCDHA3, POLR2J2, MMP16, ANKRD30A, BMS1P13, OR8C1P, AGMO, NF1P6, BAGE2, OR8B8, TXNL1P1,
RP4-789D17.4, OR51A10P, MOCOS, RP11-536C10.10, TFAP2B, SLITRK5, ZFPM2, OR51I2, TRAF1, POTEE, NBPF4, RP11-498E11.2, SORCS1, RAC1P9, TANC2, SUCLG2P4, SLFNL1, SEMA3B, GAMTP2, VENTXP3, POTEG, SMG1P5, UCN2, BMS1P22, RP11-15J10.8,
OR51J1, OR8B9P, RYR2, VGF, AACSP1, SLC6A10P, OR8A2P, POTEI, MED15P7, KCNV2, MEOX2, LRATD2, AL356585.1, AL356585.2, OR51K1P, OR6L2P, PDCD11, TMPRSS5, PDZD9, MS4A13, ABCC6P1, LA16C-3G11.7, RP11-59D5__B.3, MYSM1, AL589743.1,
SRGAP2, AC136616.1, NFYAP1, DNM1, GTF2IP13, BX004987.1, MELTF, CHRM3, RP11-42L13.2, OR51B5, AC002075.3, BMS1P10, GPR153, HERC2P2, DPY19L3, CYCSP6, AL050303.11, CCDC144NL, FAM186B, PCDHA10, COL9A3, RP11-167P23.4, STX16, ART3, RP11-262H14.5,
OR8Q1P, SLC16A6P1, MORC4, GOLGA8A, AP000769.1, PHB2, TRPV4, GRIA2, PCDHA2, PCDHA6, AP005901.1, TUFMP1, RP11-293G6__B.8, RP11-373A6.1, ZNF783, WWTR1, CDRT15P5, ZNF697, ANKRD18A, RP11-313J2.1, AK3P4, HGF, SPATA31C2, RP11-1415C14.3, TP53TG3HP,
IL13RA2, UBR4, SSUH2, BIRC6, RP11-366M4.19, RP11-366M4.14, GLYCAM1, CLK3, ANKH, POU2F1, ATP13A1, DNHD1, PHF2P2, WASH5P, CENPIP1, PAQR6, NTN3, RP11-536C10.26, CCNL2, LAMB1, GLI4, PXYLP1, SLC26A1, URB1, SLC25A24P2,
FAR2P4, OR8G5, TAS2R3, CH17-38B12.4, BICD1, TP53TG5, CREBZF, MICAL3, RHPN1, COA1, TBC1D8, PCDHA5, POTEH, FAR2P1, NSUN5P1, VN1R66P, PARP8, SSH1, NBEA, SNX18P12, CCDC144BP, SPICE1, AP000705.6, SAGE1, SPDYE16,
AC087499.5, CTD-2516K3.3, PLXNB3, GAPDHP14, OR51AB1P, NF1P8, TMTC2, PABPC1L, SLC24A3, HERC2P10, FNBP4, DYNC2H1, GRAMD4P2, DCAF8, SHROOM4, RAB26, DGKD, RP11-458D21.5, CDH13, PKD1P6, BLID, PCDHA9, THADA, AQP7P3
